Organism: Drosophila melanogaster
Source: Alliance of Genome Resources curated wild-type expression

Genes expressed here (1):
- tll (tailless): (embryonic stage 9, in situ reporter) PMID:12835380; (embryonic stage 11, in situ reporter) PMID:12835380; 1 more

Structure: Pcd4 neuroblast
Neuroblast of the dorsal central protocerebrum (Urbach et al., 2003) that produces larval Kenyon cells that have their cell bodies in a relatively posterior cluster (Kunz et al., 2012). It also produces non-Kenyon cells, including a characteristic primary neuron that projects to the ventral nerve cord (Kunz et al., 2012).
Identifier: FBbt:00005867
Synonyms: MBNBb neuroblast
Parent terms: is a dorsal central protocerebral neuroblast; is a neuroblast MBp
